GO term: response to light intensity
Species: Canis lupus familiaris
Database: Gene Ontology annotations
Description: Any process that results in a change in state or activity of a cell or an organism (in terms of movement, secretion, enzyme production, gene expression, etc.) as a result of a light intensity stimulus.
Identifier: GO:0009642
Parent terms: is a response to light stimulus
Child terms with annotated genes: response to high light intensity (2); cellular response to light intensity (1)
Aspect: biological process
Evidence codes: IEA electronic annotation

Genes annotated directly (1):
- GUCA1B (guanylate cyclase activator 1B): involved in, IEA

Further genes annotated to more specific terms (2):
- SLC24A4 (solute carrier family 24 member 4)
- SCN11A (sodium voltage-gated channel alpha subunit 11)
